Organism: Mus musculus
Source: Gene Ontology annotations
Aspect: biological process
Evidence codes: IMP mutant phenotype

Genes annotated directly (1):
- Slc15a4 (solute carrier family 15, member 4): involved in, IMP PMID:27845049

GO term: L-histidine transmembrane export from vacuole
The directed movement of L-histidine out of the vacuole, across the vacuolar membrane.
Identifier: GO:0089708
Parent terms: is a amino acid transmembrane export from vacuole; is a L-histidine transmembrane transport; is a L-histidine transport; is a basic amino acid transmembrane transport
